# ZNF813 (zinc finger protein 813)

Organism: Homo sapiens
Source: ChEA3 tissue library, hematopoietic
Content: genes co-expressed with the factor in samples of this tissue

Co-expressed genes (300):
NYAP2, CYB5R5, ZNF702P, RP11-118E9.1, RP4-738P15.4, RP11-204C16.4, KRT125P, C5orf52, CCDC185, ARSH, PRR23B, AC009120.8, OR2W4P, PTGES3L, RP4-612B15.2, RP11-440J4.2, RP4-592A1.4, RP11-115A15.4, RP11-173A6.2, RP11-235D19.2, RP11-180P8.5, TMPRSS7, OR2AO1P, RP11-136I13.2, LINC02693,
RP11-14N4.1, PINLYP, RP11-849H4.2, C7orf33, AL590763.5, RP11-93H10.1, RP11-626I20.1, CCDC144CP, SLC16A4, SOCS2P2, BAIAP2L1, APELA, F13B, RP11-321E2.2, RP11-548K12.1, ACSM2B, CTC-539A10.7, SCRG1, NUPR1, PTPRB, PNLIPP1, FOXP2, ZNF320, TACC1P1, CATSPERG,
AC156455.2, UNC5D, CYP4F8, MYO15A, RPS6KL1, SIGLEC27P, CYP4F62P, CTRC, KCNG4, TSPAN10, NBPF15, PSMB11, RP11-471N19.1, MARCKSL1P2, ARHGAP15, KRT222, MARCHF1, AL691477.1, AVIL, PKD1L2, KCNK4, PCDHA9, CALM1P2, AC005752.10, FAM220CP,
FAAP20, SOX13, NEXMIF, SSTR2, DUXAP9, FBXO27, ZNF525, AACS, ZNF713, TPMTP4, SLC25A21, SH2D3A, TFAP4, LRRC34P1, FAM153CP, RP11-149P14.1, MORN4, FAR2P4, PTGIR, NR1I3, LA16C-60G3.8, RAD51D, OR7D2, FBXO48, TEX13C,
AC144838.2, GID4, SLC3A1, STAP2, FAM3A, MPV17L, COG1, PLEKHH1, RP11-536C10.12, AC025335.1, PDE4C, ITK, DACT3, RPL31P49, AP4S1, TTPA, DRAXIN, TCF23, TNR, PLPP2, LRRN4CL, TP53TG3GP, SERPINA5, NICN1, NDUFAF6,
SHISA9, C8orf34, KRT20, CFAP69, CAMK2B, HCAR1, ZNF556, GLB1L3, ABCC6, GDNF, MOGAT3, FAM174B, ZBTB8B, GABRA2, OPA3, TMEM266, ZNF681, USHBP1, HAMP, CTC-444N24.9, CTD-2085J24.5, SAG, HAGHL, FITM2, PRSS27,
DMWD, PIF1, PPIL6, ZNF850, RP11-617J18.1, MRPS17P1, SLC14A2, GJC1, PLG, CIMIP5, HYPK, SLITRK2, CA5A, CIDECP1, CDC20B, DLK2, SLC28A2, TINCR, MARVELD3, LHFPL5, CTD-2007H13.1, P4HA2, TMEM79, COLEC12, MOBP,
GGT6, TYRO3, PCDHGA8, TSLIG3C, DDX25, MAS1, AC073065.3, ZNF716, CADPS, ZBTB8A, TIPE3, JHY, SLC5A5, LRRC57, EME2, SCN3B, ZNF793, AC005086.2, DSG3, NPFFR1, TACC2, RIMS2, CASR, RPL12P38, MDS2,
SYNPO2L, SFXN2, GPR83, CHRNB4, ADGRF1, RP11-231P20.2, ZNF382, STRA6, RSPH10B, SAMD5, RP11-286N22.8, BCAS4, RSPH10B2, IYD, ARPIN, HAP1, CTD-2521M24.4, LRRC74BNL, AJAP1, CFAP221, TMEM130, TLCD2, ANKRD30B, RNF207, CCR4,
AGBL2, EYS, GTF2IRD2, AC000367.1, CEP126, MYH7B, ZNF969P, GTF2IP11, RP11-44F14.1, PTPN3, MGAT4EP, SLC24A2, ADAM29, ZCWPW2, ZNF843, KCNJ5, OTUD7B, PLA2G4C, OPRD1, CNDP1, CHST6, CYP2B7P, DRD5P2, FGF13, PRKN,
RP11-111M22.2, MCF2L2, P2RX5-TAX1BP3, AP000797.2, LRAT, PIGR, CA6, LYRM7, ZNF774, SCGB2A1, ABCC3, DNAH7, ADAMTS4, LRTM1, PDP2, DNAL1, ACTG1P17, MAPK8IP2, VSTM4, LGI1, DISP2, STMND1, ZNF385C, CHST5, FFAR4,
RBM22P2, SCIN, ST8SIA5, FSCB, MROH7, SETMAR, SLC51A, ETFBKMT, PGAM1P5, KCNB1, WTIP, C20orf144, KB-1980E6.2, CFAP74, CCDC40, SPIRE2, AC009237.8, RBFOX3, RP11-552J9.12, ZNF233, KSR2, ATP6V0D2, HES2, SLC6A11, UQCRHL
